PMC7825104 F3
Homo sapiens, Enrichr library PFOCR Pathways 2023

Study: PMC7825104
Set type: genes read from a pathway figure of a published paper
Resource: https://pfocr.wikipathways.org/

Genes (11):
- BAD (BCL2 associated agonist of cell death)
- BRAF (B-Raf proto-oncogene, serine/threonine kinase)
- C2 (complement C2)
- HIF1A (hypoxia inducible factor 1 subunit alpha)
- LATS1 (large tumor suppressor kinase 1)
- MMP9 (matrix metallopeptidase 9)
- MST1 (macrophage stimulating 1)
- MTOR (mechanistic target of rapamycin kinase)
- SNAI2 (snail family transcriptional repressor 2)
- STAT3 (signal transducer and activator of transcription 3)
- YAP1 (Yes1 associated transcriptional regulator)
